# LBD2 (AT1G06280) (part 5 of 5)

Organism: Arabidopsis thaliana
Source: AGRIS AtRegNet

DAP-seq targets, PMID 27203113, continued:
PLAT2, AT1G71480, BGAL16, AT1G70782, AT4G29890, AT2G24970, MAG2, ATCSLA09, AT5G59945, AT5G16420, AT1G22030, AT5G66790, TIC110, AT1G18360, AT1G68920, AT3G50160, RHS6, AT1G61260, AT1G24030, AT1G69510, AT5G57070, AT2G44525, AT4G31180, ZAT7, PGSIP6,
AT1G72740, AT3G06437, AT1G78780, AT1G02330, AGL42, AT3G17250, AT1G06630, SUC1, HVA22J, AT2G46540, AT1G62870, AT3G62380, EXPB3, AT2G22050, AT3G03000, LSH9, MKK9, MIR158b, LEC2, SMP1, EXPA15, ATCHX1, BGLU10, BG1, AT5G59250,
AT2G22510, AUX1, FMO GS-OX5, AT3G13223, PME3, AT5G65380, AT4G26540, CAX11, AT5G02550, AT3G28315, UGT72E3, ASPG1, RDUF1, AT1G61353, AT3G02100, ZF1, AT3G45560, AT5G16235, UP6, AT5G11490, DPA4, YLMG1-2, AT1G70430, AT3G62730, GAD3,
NRPB7, AT3G12620, AT1G23350, AT5G44320, AT4G35070, TUB1, AT1G62550, AT5G62065, AT1G29960, RXW8, AVA-P2, MOS7, XTH19, RHD6, AT4G38010, MEE65, PDH-E1 BETA, AT2G32030, AT2G45620, LpxB, BIL4, AT4G11160, AT4G12490, AT5G25550, AT4G00160,
SNC1, RLK902, FRL1, ADR1, TUB2, ABCF2, AT1G24050, bZIP6, SULTR3;4, AT3G43690, AT1G75730, AT5G63370, AT1G05061, AT5G24060, AT5G23890, AT5G46140, CRR2, AT1G66610, TBL26, TIM23-1, DHAR3, AT2G03630, AT3G19035, RPS10B, AT1G19550,
AT1G64035, AT5G12280, TBL19, AT5G07490, AT3G07180, DET1, ERF38, EMB1865, AT2G35760, AT2G02960, AT4G30640, AT5G62820, PDF1.3, AT5G47180, MYB119, BTF3, AT4G13270, AT2G20970, AT2G39100, SIRB, AT4G18630, AT5G16930, CYP91A2, AT3G45670, CCT1,
AT3G13350, AT5G04160, FER2, ZYP1a, AT5G53720, HSP1, AT3G43710, TRM10, HSP17.6A, CRD1, AT2G30060, AT4G15975, CLC-A, AT5G48340, BAM4, UBP3, AT1G13755, AT3G49310, AT5G62610, RNL, AT1G79170, CP12-3, RCK, AT3G03790, AT3G25233,
AT1G56140, MC8, ADAP, AT2G17000, MYB13, AT2G43390, MTA, ARF19, GHR1, LYC, AT4G10330, ACR8, AT1G54260, AT4G34290, PAP29, AT2G25460, AT2G11890, LCR12, AT2G34840, MYB78, AT4G16835, AT5G09711, PP2-B8, GRF2, CXE16,
AT2G01690, MPK4, AT1G74840, AT1G16960, AT2G06025, AT5G16300, AT5G45240, IAA14, AT2G22530, AT1G05291, LTI78, AT1G77840, AT2G18196, AT3G13980, AT5G41590, TUB4, AT1G05562, GNL1, PI-4KBETA1, AT5G38590, LHCB4.1, AT3G01590, AT1G44160, AT1G77280, RPL21C,
AT2G27180, ATXRCC1, AT1G78310, AT5G05090, AT5G48360, AT1G15710, AT4G15475, PIA1, NRAMP4, OZF1, MES6, GONST2, SWEET11, AT1G33900, AT5G35760, AT1G30740, AT2G18940, CYP78A8, KNAT2, AT5G66050, AT3G57360, AT2G24080, AT3G44370, AT1G76185, AT1G72340,
AT1G35350, AT1G80400, AT3G10970, AT1G21670, AT5G03350, AT5G59070, AT2G24400, AT2G01800, PRF1, ETT, RLP18, AT2G05320, UGE2, AT3G20705, HDG9, AT3G15010, RHA2B, AT2G03910, AT5G42330, AT1G33607, AT1G02810, AT3G08660, PAL2, GA2OX4, AT1G07020,
HSF1, MAKR3, AT1G33610, AT4G15160, AT1G09750, emb1507, AT3G60270, AT5G44500, AT1G69800, EXLA2, EMB2656, CAO, SNX2b, AT1G60320, AT3G26820, AT2G37470, AT5G56120, AT3G25577, GA3OX1, AT4G23730, AT2G15980, AT4G27240, PRA1.H, AT1G27100, AT5G50420,
AT1G27752, AT5G54450, AHL19, AT2G22350, AT5G22620, AT5G53742, ZPR1, BXL1, AT5G03480, AT3G54550, PP2C74, SQD2, SBT4.13, ABCI14, AT3G21100, AT3G54290, AT4G36210, AT5G53790, PHT4;3, AT2G39130, AT4G39040, AT2G47115, AT4G35710, PAP13, AT4G10810,
AT3G21910, MPK11, ACC2, AT4G22350, AT5G06380, TIL1, AT1G13780, AT1G34330, AT5G21950, AT1G69890, ACA5, AT4G29390, AT3G10720, CXE17, AT5G18430, AT3G10430, AT5G64090, AT5G42470, PDV1, AT4G22180, AT5G03000, GCD1, AT1G13970, CKB2, AT3G07570,
AT1G13130, TSD2, SE, AT4G12170, AT5G49525, AT1G44414, AT1G22270, AT5G66455, AT2G42780, RTFL21, BGAL5, AT1G32385, RIP1, AT1G76610, AT4G27250, AT1G54950, AT2G44330, DOT1, AT5G02180, LCR9, AT1G78265, ARGAH2, AT1G75070, SCPL32, AT1G75163,
PHT4;2, AT5G59740, AT3G30380, SGR4, AT4G26660, AT3G10210, AT5G55893, AT3G26890, LBA1, AT1G04910, AT4G03490, AT5G26680, OVA4, AT5G05657, AT5G62900, AT2G21430, AT1G12500, AT5G12460, ROPGEF11, PPa5, BGLU8, AT1G12390, MOR1, RS31, AT1G18270,
AT5G37010, GulLO1, AT4G39550, AT1G04480, AT3G53400, HCF243, AT5G04390, SDP1, AT2G39795, CYP705A3, AT3G07230, AT3G15720, AT3G02490, AT1G55770, FLA20, AT5G39410, AT3G11420, AT1G61280, AT3G29305, INP1, RecQl3, AT1G13370, GSL03, AT1G54920, AT3G60750,
AT2G42900, AT4G36860, PDIL1-6, IAA10, ChiC, AT4G29930, AT1G25390, AT1G56220, AT5G46310, AT1G71360, AT1G77500, UBC1, AT1G01310, AT3G05730, THX, AT1G10090, PUB24, OFP3, ARA1, AT5G01610, PIRL9, BPM5, HISN5B, AT1G71528, ACX5,
AT3G28200, MAG1, AT5G56830, AT5G08630, AT5G53220, AT5G25615, RH1, AT5G58150, WRKY15, CPB, AT1G16170, AT3G48460, AT2G04235, CYP96A1, GSTU22, AT5G07620, PTAC6, AT1G67310, AT4G23520, AT1G47440, PYL5, AT3G43740, PRK5, AT5G21960, ARP8,
AT4G29030, ABCG28, AT5G43410, AT1G05840, AT1G21680, AT4G03480, AT1G76140, AT5G64220, AT3G45256, AT1G15770, AT2G45290, SKP2A, PMDH1, AT2G14880, AT5G65860, AT5G19257, AT5G44940, AL1, AT2G37585, HEC2, AT5G10200, SMT1, AT1G67860, CSLG3, AT3G52610,
ELC-Like, AT3G15470, AT3G05550, MPK3, ROPGEF1, AT1G20940, FTSH6, AT3G11300, AT3G54780, MS3, AT3G13420, GAUT4, AT1G80950, PRP40C, AT5G25950, AT4G10695, maMYB, AT5G06125, OCT2, WRKY66, EMB2754, AFP2, LARP6b, AT2G35738, AT4G14226,
AT5G58830, AT1G74800, CHLI1, AT1G31670, EMB2453, AT2G20330, AT1G05310, POB1, FAF3, AT5G64552, CCR2, AT5G19740, AT1G77600, GH9C3, AT1G05140, AT5G15815, AT3G14480, NIP7;1, AT5G19930, AT1G49640, AT1G03440, AT4G26385, AT3G52500, AT1G55040, AT5G14240,
AT1G27690, HB5, AT1G78910, RIP5, AT4G06534, AT1G56290, EDA8, PARC6, AT1G13810, CBL3, bZIP4, AT3G22961, AT1G11950, AT5G19473, TBL20, FRS10, AT1G32190, PCAP1, AT5G64100, PIP3, AT5G66480, HDA18, AT1G68230, SDR5, EC1.1,
AT3G25640, AT1G10150, EMB3142, AT3G02010, AT1G05860, AT2G24310, AGL56, AT3G12260, AT5G21130, AT1G04540, AT5G54700, SEC15B, AT5G54200, AT2G47330, AT1G04470, AT4G35985, AT1G19130, MAP70-5, AT3G15520, TCP5, AT2G29670, Tic62, AT1G55230, AT2G40085, AT3G09800,
AT3G14860, AT1G71690, AT3G25870, WRKY69, AT3G05270, AT1G31370, AT1G11480, AT5G64690, AT5G17650, AUG2, AT1G33680, PnsB2, PERK1, AT5G18460, AT1G75980, AT1G75460, PHB, AT4G21437, TAF7, GRXC2, LCV2, ERF13, AT3G48080, GSO2, AT1G47480,
CSLC6, AT1G27210, NATA1, SP1L4, FIP37, AT5G09620, AT2G20470, AT5G01710, NSL1, CRK18, BASS2, AT3G44450, AT5G57100, AT3G05180, AT5G16160, AT5G37410, AT2G23790, AT3G49880, RPA2, AT1G01260, XIP1, AT1G73560, HB26, AT1G16350, AT2G30960,
EXLA1, AT5G64572, GLU2, AT2G23370, CYP89A6, AT4G36520, AT5G51190, AT1G71000, AT5G15140, AT1G04500, AT1G70000, AT1G71950, HDG11, RALFL20, ICK5, AT1G20380, PP2A-2, AT1G80440, AT2G46040, CR4, AT1G73750, AT1G76400, TRANS11, CYP707A1, CSLC04,
PSEUDOSRKA, RSH2, TLP11, AT5G55507, AT3G21610, AT3G07290, AT3G26935, MSL3, AT2G36970, BIK1, CAF1b, AT5G27510, AT3G17800, WAVH1, AT3G23680, TH9, OTP82, CRR3, AT5G06470, AT1G10800, AT4G04940, CRF12, MLO4, AT2G18620, AT2G23540,
AT4G14905, AT1G49990, Hop2, AT3G50230, AT2G11140, AT5G12000, LYK4, AT4G08134, AT4G09790, PUT5, AT1G14970, ILL5, CYP86A1, AMT1;4, AT2G22890, AT3G50140, AT3G47230, AT2G01780, ESC, AT5G50860, AT2G38695, DGL1, AT2G31370, AT5G03285, TSB1,
AUG3, AT5G08391, AT5G46990, AT5G43822, AT3G59340, AT4G00238, AT5G24830, AT5G18970, CYP71B7, AT5G10750, AT1G76250, NF-YC7, AT2G26090, CDC20.5, BB, AT1G27290, SRS, AT3G46630, GL22, AT2G23070, SUMO5, Cpn60alpha2, VHP2;2, AT5G59790, AT5G04170,
LSM3B, AT4G33040, MEE5, AT3G52490, RGP2, AT2G07180, CRF8, AT3G41762, AT4G38080, AR192, AT4G33400, ATB' BETA, AT2G02060, IRT1, AT5G54585, PEX7, AT4G32860, MAGO, HIT3, AT2G21300, CYP86A8, AT4G26055, MBD6, emb1692, HEMA3,
AT1G05540, AT1G30070, AT2G40316, RAP, AT3G28040, AT5G65620, AT1G80030, AT3G19680, AT4G28150, AT1G76870, RCY1, AT5G02980, PP2A-3, ABCG1, AT1G69990, AT3G05152, AT1G29840, AT2G42340, SRR1, CPFTSY, PDCB4, MIR847, AT3G03010, MYB97, AT3G45210,
RBR1, AT3G44960, AT3G26490, AT1G04684, AT3G31068, AT5G39380, AGP30, AT3G51440, ELF4-L2, DWF5, AT5G49665, MYC2, XTH28, AT1G20816, AT-P4H-1, AT3G62160, ARAD2, AT1G27190, PSB28, ABCB2, GLK2, UNE1, AT4G01570, AT5G05420, PUM7,
AT5G60030, AT1G75360, OST1, CRS1, IQD26, AT2G17030, SIP3, MYB1, AT1G02391, AT5G20050, OBE1, AT2G02570, AT2G32910, CRCK2, CHI, ECS1, AT2G45630, AT4G21660, AT2G19700, AT5G49000, AT1G11360, AT3G52710, SDP6, AT3G28350, SADHU10-1,
UGT89B1, KEA6, AT1G52870, AT2G08986, ABCA4, SKIP2, AT1G67635, MAPKKK5, MIR395a, mMDH2, AT3G08640, AT2G42660, RPL4, AT5G53020, AT5G65530, AT5G16550, AT1G44224, AT2G19660, RIC1, AT5G62350, AT3G46904, AT2G19970, EXPA16, SOB3, AT3G53650,
AT3G18580, EMB93, AT5G20820, ProT3, BETAG4, AT1G19190, AT4G25390, CHY1, AT4G11610, RAB28, CLPS3, AT5G56220, AT1G75620, AT1G18940, AT1G79160, ABCA3, AT3G06570, LSH10, AT5G16460, EXL2, GH9B11, AT4G30940, ATRAD17, CYP716A2, ABI4,
AT1G05700, AT1G05150, ATRBP45C, RIF10, AT3G02890, AT1G22660, AT2G18100, AT5G58680, AT2G30700, RPSAb, TRM21, AT2G35200, AT5G10020, CRK3, TFL2, AT1G67340, AT4G12690, ACD2, PIP5K9, Hsp70-15, TBL24, RBP45A, ZAT6, AT5G03795, AT2G37150,
AT1G65120, AT1G36060, MCC1, CRK33, AT5G58300, DPMS3, AT4G04221, AT3G16590, AT1G66500, VAP27-1, GATL2, NAC053, AT1G55450, AT4G11990, AT2G01870, NFD3, AT4G36680, AT2G02680, AT5G11430, PP7, AT3G52530, COL4, RAPTOR2, AT4G28230, RABA1e,
AT4G02660, AT3G57250, ERF1-2, pde191, MYB5, AT3G53690, AT2G13690, SIP1, FLA8, PLDP2, AT5G04050, CYP83A1, LYK5, AT1G28600, AT3G48660, LBD41, AT3G11990, CML42, AT2G40230, MGT5, AT5G35560, AT4G38932, CDC27a, AT1G49750, AT1G65050,
AT3G06780, AT1G09710, AT1G20720, AT3G09730, AT5G42830, AT3G22040, AT3G07120, AT2G42050, C2, AT1G48170, DER2.1, AT5G14030, AT4G38250, AT5G65100, AT2G33760, IDD1, TIC55-II, AT5G23950, AT5G17720, AT5G44530, SYP41, AT5G55350, AT2G35470, DER1, AT5G51490,
ACD32.1, AT2G18190, PRPL35, WAT1, MYB67, AT2G38240, SDN1, AT5G57830, AT3G02910, AT4G16745, ABCG7, AT4G01730, AT3G08750, AT4G36925, AT1G01240, AT3G24480, AT5G27550, AT1G09490, ATH9, BPC1, PUM8, AT5G48020, AT5G05880, AT3G55160, AT1G54450,
LNO1, ANK1, AT1G50120, AT3G59680, AT4G28350, AT5G09960, DJ1F, AT1G54620, LST8-2, AT5G22310, HAM3, AT1G78500, TMK1, CAT2, AT4G03470, UMAMIT19, AT3G61680, PIN1AT, AT4G28570, AT2G37690, AT5G11570, AT5G16810, AT2G47670, ABAP1, AT3G53235,
IREG2, AT5G22530, AT3G06665, AT2G35260, VAMP723, AT1G20110, AT4G29710, AT5G39895, ANAC026, AT2G43500, AT5G47460, AT3G01319, AT2G25565, AT1G56230, AT5G43930, AT5G41992, AT1G32220, AT5G57300, AT2G04100, MES3, AT1G10350, ASE1, NDC1, CFM2, OCP3,
AT4G19160, CLT3, RWA2, AT1G54860, AT5G43590, VCL1, CPK30, AT1G29140, AT3G48510, ELC, AT5G12190, AT3G57900, CYP81D5, XCP2, AT2G18830, CNX3, AT1G08270, AGO5, ATI2, AT5G53260, AT1G17160, AT2G37370, AT3G10810, CYP93D1, AT3G57220,
AT3G52460, AO1, TBL27, NF-YA4, AT1G47578, CTC1, DEG3, GAMMA CA1, AT2G34585, AT4G36840, AT1G28680, AT2G09992, AT1G22180, AT4G03030, AT3G53940, AT3G23740, AT3G61210, AT3G17270, AT5G13360, AT3G12100, AT3G03920, AT4G14615, AT2G20760, AT2G17650, AT3G28420,
AT4G31790, AT1G59970, AT3G14120, AT5G42420, AT2G40260, PP2-B1, AT3G54510, sks14, AT1G61830, AT4G03130, DAU2, AT4G00305, HEXO3, AT3G58550, AT1G26300, AT3G13700, AT5G59020, AT4G39720, AT3G09030, RCF3, AT1G16916, IGMT1, AT3G28520, AT2G16840, ENT6,
AT1G16858, AT5G10680, TOC64-III, VIIIB, NTMC2T2.1, DRP3A, RALF23, AT4G04480, AT4G39600, AT1G73550, AT5G05600, AT2G41000, CHX26, AT3G49744, SHN3, AT5G55060, AT1G04290, AT5G39240, ABCG33, AT3G06200, PGSIP4, AT4G17140, PRXR1, AT1G67050, AT1G33890,
AT4G38810, CDR1, NRPE5, AT5G66980, TCP4, AT5G42730, AT5G33350, AT5G24970, AT2G24600, AT5G43535, AT2G22400, MLO3, AT5G45630, LCR, AT3G28830, AT5G46630, TUB9, AT1G24320, AT3G49800, AT5G27240, AT4G09452, AGL99, AT3G48425, AT3G54680, AT5G54710,
AT4G28140, OFP8, INT4, AT5G62280, AT4G23493, AT3G24760, PPa1, SMU2, AT2G21235, PUM4, SHI, RPT4A, AT5G04690, AT2G05800, AT1G54095, PPC3, AT1G52200, AT1G49500, PYL11, MURE, SOT7, AT2G42140, AT5G27140, AT4G22110, AT1G66245,
AT4G01460, PHT1;9, AT3G43830, ALDH3F1, AT5G51160, AT5G26670, AT5G05220, AT2G42710, AT3G06220, AT3G56030, RLP12, AT1G72660, AT1G75150, NST1, AT4G01110, SHV2, AT1G05650, AT2G21000, AT5G58620, GH9B18, SYP52, AT3G44610, PDIL1-4, AT2G46140, AT3G60897,
WNK2, AT1G63840, AT2G46050, KUP7, KUP6, HR1, AT1G78410, AT5G06740, AGP41, PAP16, AT3G04350, AT1G50510, MBP2, AT2G29820, AT1G66210, AT1G48770, ATO, AT3G19940, AT4G01150, GSTU9, PAB3, SRO2, PTF1, ABCE2, AT5G38300,
NAC101, AT4G20920, AT1G64830, AT3G06240, AT4G01130, RS2Z32, AT4G31040, AT5G01860, AT2G17540, AT1G76800, AT1G68568, AT2G35290, AT3G11070, AT2G44600, AT5G23413, UGD2, MTPA2, FIP1[V], AT3G59300, XXT5, AT1G23965, AT1G23030, AT2G28450, RUXF, AT2G21680,
MBD7, CSLD2, FAH2, AT1G34590, AT4G19740, AT5G62960, tny, AT5G38050, AT5G61865, EDE1, AT2G42170, AT4G30990, AT2G37310, NAP57, CRK42, EHD1, AT1G76740, IAR4, AT4G39690, RPL12-B, CKX3, AT1G63980, AT5G39080, DOF6, AT1G33050,
CLC-D, AT5G02710, ESP, AT4G10630, VPS54, AT1G55820, AT1G04000, AT5G47445, AT2G01275, SS2, AT2G31800, WAVH2, AT5G15070, AT4G08510, AT4G36370, XID, AT5G57035, AT2G21110, AT2G35880, AT2G35830, MEE48, AT5G61590, AT3G10080, SBT5.4, AT2G45460,
CPK28, PGL34, NSH5, MYB16, AT1G29730, AT5G62865, CDF3, LBD15, AT3G23200, MPK6, AT5G04960, AT2G31990, AT1G79740, FTSH8, AT2G37780, AT5G65000, EX2, AT3G15920, AT4G32510, RHA2A, AT3G20015, AT2G16760, AT5G09995, AT3G50580, AT4G21902,
AT1G44790, OWL1, PAS2, AT1G02710, AT1G57550, ACI1, EDA12, AT5G40830, CUE1, AT3G11060, AT5G45230, AT4G02055, VIK, CYP706A1, AT2G28590, AT4G18490, AT1G14950, CHX27, AT2G29770, AT3G45440, MRB1, AT3G59480, AT2G33490, LSM3A, AT3G59430,
FIP2, AT2G41970, AT1G07460, AT1G21695, AT5G10830, XLG2, AT1G13230, AT3G57740, PERK12, CGR3, AT1G11210, AT3G20680, HBT, EDA18, NUB, AT5G37490, AT5G57480, SHM4, ICME-LIKE2, AT5G50175, PUB26, CYP706A7, CLE9, AT2G41380, AT3G49040,
YUC1, AT3G59710, ABCD1, AT5G11990, AT4G00350, AT2G13970, ATMAP65-6, PKR2, AT4G32378, ARA12, AT1G49840, AT3G53640, PUT1, AT2G44130, AT2G14760, AT1G77060, AT1G03687, AT1G20657, AT5G44417, AT3G15780, CYP71B24, AT1G12080, AT5G23910, AT3G25700, SPP,
BOR1, AT3G09430, AT5G63930, ATCHX8, AT1G12960, AT2G30032, RABC2b, VAMP714, AT1G51370, AT2G19610, AT4G34600, RA-5, PRR2, AT2G36570, AT5G52020, AT3G05810, HCF152, 5PTase14, AT5G45730, AT3G12050, AT1G79950, RTFL15, ATPMEPCRD, AT1G30800, AT2G31625,
AT3G56570, AT4G01990, EXO70D1, ARL2, AT5G54830, AT5G43040, DOF1, PYL4, MEA, ELF9, AT4G28990, COBL8, AT3G05170, AT3G59640, AT4G19820, PHT1;7, XF1, AT4G00270, AT1G68238, RPL3P, AT1G28060, MAPKKK18, EMB1968, AT2G02970, NDB4,
AT5G03870, AT1G21140, AT1G26970, AT5G09540, AT1G08735, PEL3, AT1G43005, ATX1, SARD1, AT1G42480, AT1G63570, AT5G41670, SOL1, AT5G57330, AT1G23560, AT1G49830, AHL1, AOP3, AT4G19925, CYP78A6, AT1G54110, AT1G22980, AT3G55650, AT1G64618, AT3G44940,
AT1G09157, SYP32, KAC2, NPC6, AT1G35220, AT3G11120, AT3G30300, IQD10, CCR4, AT1G26218, AT3G04750, AT3G19850, AT5G52810, AT1G70400, XIK, ABCA7, AT3G62260, NRT1.6, AT1G79470, AT3G12510, AT5G11480, AT2G35120, AT3G18779, AT5G28740, AT4G02410,
AT1G61760, CSR1, TCP-1, AT1G73860, AT3G07870, ICK3, CID5, LGT8, AT2G37750, AT3G51870, AT1G14230, AT3G10290, GEA6, AT4G28460, AT2G38330, AT3G44704, AT4G02690, AT5G35945, AT2G20362, AT4G10940, AT4G27810, AT4G29110, AT1G23780, MVD1, AT5G08660,
AT1G60690, AT2G19940, AT5G05900, PSAT1, AT2G35945, CYP72A8, UGT72E1, AT1G66830, AT1G72700, ABCB15, EMB3113, pPLAIIIbeta, AT4G18380, PIP1;5, ECR1, CZF1, AT1G10880, AT5G61750, AT3G45620, AOX1A, RSH4, AT3G19870, ZIP1, STI, AT4G36970,
AT2G31460, NGA3, SKIP, AT1G12630, MAN2, AT1G66510, AT4G08940, ENODL12, MOS14, AT1G10580, AT1G78820, AT2G34810, AT3G21940, AT5G03640, AT1G35780, AT2G36295, AT3G54200, AT1G49450, SUVR1, AT4G33145, PTP1, CAT7, AMK2, AT5G13240, AT5G19340,
AT1G60110, GAD2, AT2G37540, AT2G40700, AT3G06410, CHAT, ICL, AT3G09580, AT3G06180, AT2G24370, AT4G20300, HAP8, AT3G27490, AT1G30130, AT1G15400, AT3G28193, AT1G15830, AT3G59250, SADHU1-2, PnsL4, SWI1, AT3G02880, AT4G27852, AT3G12350, AT5G56310,
AT3G07250, AT1G53710, AT1G59960, AT4G32970, AT5G45580, AT3G49640, AT5G19070, LACS2, AT3G55060, AT5G05300, FIM1, AT4G37240, AT3G49370, CCR1, AT1G29950, AT1G04150, AT5G64550, AT4G13550, AT4G26795, FKF1, AT2G42180, AT5G39533, AT3G59460, AT4G02425, AT2G17630,
AT1G49260, PRA1.E, AT5G04060, AT4G39320, EXO70H8, AT3G29330, AT2G05510, AT4G11230, IRX12, AT4G38480, EMB1789, AT5G14430, AT1G26730, AT2G41930, AT5G07800, CYP96A14P, AT2G25870, NAM, RLK, EBS1, CYP96A9, AT2G18090, TSL, AT1G69480, MCM4,
AT3G03341, EXO70H4, AT3G04040, RPI2, AT2G10450, AT1G51580, SCRL13, IAA15, AT5G66960, MEE32, KUF1, AT1G72390, AT1G35880, DRT100, EMS1, AT4G32130, AT1G78170, DRP5A, AT1G67690, AT1G10850, AT1G14560, AT4G03630, MCM6, EDA5, GPX6,
PP2-A15, LTA2, NFU3, AT1G64628, AT1G72500, AT1G03030, CFM3A, CBL, ACLA-3, CYP89A3, AT1G35255, AT5G45670, AT3G24040, AT1G73050, LCR80, AT4G22640, PP2-B10, AT1G80630, AT1G51210, AT3G61715, RACK1B_AT, GALS3, AT3G09915, AT5G48780, LCR10,
AT5G58920, AT4G16900, ATCHR12, AT1G23250, GR, AT4G22580, AT3G20760, LOG5, PIFI, AT3G05937, AT1G28375, GLIP4, AT2G41770, RUP2, CHX20, AT2G14060, AT4G08220, AT5G01480, ILP1, AT3G51070, AT2G28080, AT1G73920, AT3G45080, AT1G61640, AT2G42360,
AT2G14255, AT4G35400, AT3G10300, AT4G37432, AT5G02220, MIR156c, PGK1, EML3, CRK25, AT4G26410, AT2G41445, EIP9, AUF1, AT2G45810, GER1, CYP78A10, AT1G57850, AT4G18450, BBX31, AT5G61880, AT3G52250, AT1G70505, AT5G45200, AT2G45870, AT1G17410,
GLN1;4, AT2G18570, AT4G09340, RIN13, GPAT4, AT4G02160, EMB2261, AT4G03500, AT5G28960, AT3G14390, AT1G61542, AT3G22060, AT3G12460, AT2G43445, AT3G12143, MORF6, AT1G24510, AT2G41835, OFP13, ALL1, AT1G50620, TET6, AT1G62045, AT5G12350, RMR1,
AT4G13680, AT1G55630, VDD, AT4G26365, BBX28, IP5PI, RIBA2, LAC14, AT3G49070, PORB, RBP47C', Lhca5, AT5G38890, YKT61, IPT6, MAPKKK13, XBAT31, AT5G02860, PRK, AT5G18220, AT2G24060, NIA1, AT5G17040, CIA2, AT1G06340,
TEM1, AT1G12810, AT4G09490, AT5G66250, SWI2, AT2G37320, SPL, AT3G58795, AT5G49945, AT3G46850, AUG1, AT4G12130, AT3G49340, AT4G30750, FUG1, EDA10, AT2G30933, HAI3, BPEp, AT5G42310, PRA1.B4, AT3G58050, AT5G03550, HCC2, AT5G48310,
ADL6, AT2G31490, APR2, AT5G12320, AT1G48200, AT1G59880, AT4G05250, AT1G23530, PDE331, BHLH101, AT2G19130, AT1G15330, 5PTase12, AT3G29420, AT5G14120, KINESIN-13A, NHL25, AT2G27480, AT3G49230, GH9B7, AT3G19400, AT2G39851, CXE13, AT1G10720, GA2,
AT1G44191, AT4G29548, AT5G38870, CYP71B33, AT1G01150, AT5G60700, APX6, AT3G55290, AT4G22592, AT5G16336, PKS1, BOB1, AT3G54240, AT5G55960, AT1G55590, AT2G44760, AT4G19190, AT2G20993, AT5G52670, AT4G37210, AT4G16650, PIRL5, MYB95, CYP705A4, AT1G48540,
AT1G22570, AT3G07320, IAA5, UGT85A5, PGSIP3, AT1G78882, AT1G27170, AT3G53960, AT4G27090, AT5G64500, SADHU4-1, AGL103, U2.2, AT1G38140, MUG7, EXPA8, ATL4, AT3G61980, HAF01, AT3G13310, AT3G24150, ANN5, AT2G41475, PEN3, AT1G17340,
MIR868, LysoPL2, AT2G36130, AT4G11930, RPS9, AT1G54070, AT3G62320, HB27, emb1129, AT4G37250, NF-YB3, VGDH2, AT5G61570, AT5G19630, CSA1, AT4G00090, OVA1, AT3G17350, LBD18, IDD5, AT4G14225, CCD8, AT3G27880, MTK, AT3G45460,
AT5G17073, AT1G20132, CYP702A3, AT2G22180, SCAMP5, AT1G61255, AT2G03610, RABA5b, COR15A, P58IPK, AT1G48250, AT1G23770, AT4G11670, AT1G66180, AT1G14640, AT4G14190, SMB, AT1G76530, AT3G46930, AMY1, AT1G52730, ABA1, JAC1, AT5G42610, A/N-InvF,
WDR5a, AT1G30860, HAP2, AT4G33930, KAN3, PRP3, AT5G33300, PATL2, EMB2785, AT5G05840, AT5G58530, AT1G14250, AT2G20400, AT1G62660, DRT102, AT4G39630, AT1G33440, ASE3, AT1G49060, AT3G46600, AT1G20550, AT1G76510, AT4G35220, AT5G44060, AT1G48640,
OTP80, RAP2.7, AT1G01640, AT4G30390, AT5G35580, CYP707A3, AT5G46640, AT2G21390, AT3G14780, AT3G57320, LZF1, TOE3, MINE1, MEE4, AT3G57620, AT2G41750, AT2G48020, AT1G03520, AT1G77540, AT4G33540, AT4G00840, AT3G49830, BBX13, AT5G47435, DEAR3,
MEK1, AT2G46940, AT4G02325, CIPK22, MIR864, AT2G07687, AT1G62420, AT1G05510, AT5G03880, AT4G03010, AT3G52480, AT3G26480, AT1G03760, AT5G51590, AT5G44220, AT1G68340, 5PTASE13, AT3G57420, ETG1, VPS60.1, MC2, FRO8, RAP2.6, AT2G38510, AT1G17600,
ABCI10, CHX9, AT3G60980, ZFP4, MDHAR, AT4G21895, AT5G65440, AT3G07340, AT5G65910, AT3G61160, PME38, AT1G32910, AT1G19690, AT2G26455, AT5G43420, AT5G65260, AT5G47090, ABCI21, AT4G02250, AT3G27330, AT2G17525, AT1G18910, PATL1, AT5G05710, AT5G16060,
RBOHD, CB5-E, AT5G64590, AT3G60300, HK5, AT5G62780, AT1G34580, HAL3A, AT5G07140, NCS1, AT1G20480, AT5G02520, AT1G56500, AT5G19900, AT5G41190, AT1G10740, AT3G22845, AT5G09560, IBR1, RAPTOR1, AT2G44060, AT5G20610, AT2G42080, GC1, ELIP1,
AT4G36610, ARFA1D, BPM1, AT3G60860, CYP705A22, AAE1, IPP1, AT3G23760, AT1G10586, SCL8, AT1G54290, AT5G18500, AT5G24790, AT1G23570, LYM3, AT1G20225, CXIP1, AT3G26110, AT1G72950, BZIP49, NAC105, AT2G04190, FRA3, UK/UPRT1, AT4G20860,
AT5G40720, AT3G05510, EMB2745, AT2G43600, XSP1, AT2G35615, UXS1, GPAT5, SLD1, AT3G60320, AT3G45160, PSF1, AT4G28170, AT4G28815, PMT1, AT3G17670, AT2G32450, DAC, MYB86, AT3G06980, PFN2, ACS7, AT3G01015, GH9B6, PSD3,
COPT2, AT1G13350, AT1G32760, AT1G21490, RNR2B, ZIP6, AT1G61360, AT1G04340, SOS5, AT5G57710, CYP96A13, AT4G26650, CLE4, AT1G28720, AT1G59725, SUN1, AT1G21530, VAMP728, SSL4, AT4G26390, AT5G19060, AT5G65480, CAM2, SKP1, AT3G53075,
AT4G16670, AT5G15550, AT1G72460, ABCC4, AT4G24840, AT5G42660, EXPA4, AT1G75295, AT4G02090, AT5G25280, AT5G10120, CLL2, VIP1, DUT1, ALPHA DOX2, AT4G30097, AT2G29510, AT5G42140, LYM2, NADP-ME1, SWEET7, AT1G62370, RPL18AA, AT5G02740, AT5G09975,
NSI, AT5G55660, BSK5, AT3G02930, AT1G78060, AT5G20740, AT1G15280, AT3G04820, CLE20, NP3, AT3G26580, GSL04, AT5G24460, AT2G41810, AT3G04000, HAT3, AT3G15570, BTR1L, AT5G38520, SELT, GCP2, AT3G11380, AT3G17060, SNRK2.10, AT4G20790,
AT2G26600, SLK2, AT3G48298, AT2G17860, AT3G45820, AT1G17970, AT3G04140, PIR121, AT1G78750, AT1G20230, CSLA02, AAE15, AT5G03850, AT5G14330, AT2G44390, NTRC, ATP-PRT1
